Organism: Homo sapiens
Source: ChEA3 tissue library, liver
Content: genes co-expressed with the factor in samples of this tissue

Co-expressed genes (300):
FBRSL1 ZNF628 SCAF1 ZNF865 DOT1L FBRS BICRA CAPN15 PTPN23 SBNO2 MAP3K10 WIZ RP11-958N24.1 TNRC18 RP11-1212A22.1 PKD1P1 ZFPM1 BAG6 SETD1A CCDC9 PPP1R37 ZC3H4 RFX1 MIDN ATXN2L
PCNX3 EPN1 PNPLA6 PHRF1 PLEKHM2 SF3A2 ZNF598 ERF REXO1 SAMD4B CACTIN PPP1R12C INTS1 TNK2 SBF1 RNF44 PPP6R1 DHX34 ANO8 PKD1 HCFC1 GMEB2 CSNK1G2 MYO9B BRD4
TSC2 BTBD2 MGRN1 TBC1D10B GAK PAK4 MAP2K7 MED25 AP2A1 ATG2A MAP1S PKD1P6 CRTC1 PPAN-P2RY11 CLASRP ZDHHC8 MED26 CLCN7 CPSF1 MEX3D SRCAP TAOK2 MAP3K11 CHERP STRN4
ZNF142 TBC1D16 DCAF15 CARM1 KLF16 MAU2 TYK2 ATF6B SCRIB SETD1B ZNF282 DENND4B FOXP4 TLNRD1 ELL CABIN1 RTEL1 AP5B1 KHSRP ZNF335 SLC12A9 CBX4 ZNF316 ZC3H7B ARAP1
RNPEPL1 RPTOR MBD3 AP5Z1 ZNF787 SYMPK ZNF777 ZNF579 UPF1 IRF2BP1 PGAP6 TRAF7 NCKAP5L PIK3R2 KIF1C MARK4 GATAD2A SF1 U2AF2 SH3BP5L PIAS4 USF2 SIN3B CCDC97 ARHGEF18
NDOR1 DVL1 RAVER1 AP3D1 ARHGDIA TIGD5 RAPGEF1 TTYH3 PRRC2A SMARCA4 DGKZ SIX5 ANAPC2 VARS1 NOTCH1 TICAM1 GSK3A FZR1 KMT5C DHX38 HNRNPUL1 ATP13A1 KIAA0930 ABCD1 PTPRF
EVI5L ZNF512B ZYX MNT CTBP1 RARA APC2 DNM2 TMEM94 ALDH16A1 NACC1 SH2B2 ANKRD11 SIPA1L3 FBXL14 TNPO2 CASKIN2 MINK1 RAI1 SCAMP4 PRMT2IP SRF CREBBP PKN1 SNAPC4
TESK1 AKT2 MLLT1 FAAP100 XAB2 CNOT3 CC2D1A CARD10 BRF1 OGFR TBKBP1 BRPF3 PWWP2B GNB2 CTDP1 RABEP2 INPP5E AP1B1 POLRMT FAM157A CSNK1D AXIN1 FASN CAPN10 LONP1
SREBF2 PI4KA POM121 SH3GL1 SACK1H AKT1S1 MIB2 PIP5K1C ZNF213 PACS2 LRCH4 SLC38A10 ZSWIM4 GAA FGFRL1 ATXN7L3 UBN1 NBEAL2 MED24 CDC42EP1 CENPB GIGYF1 MTSS2 LZTR1 LTBP3
AGAP3 MAFG TAF4 CLUH DOCK6 LMF2 MAP2K2 ZBTB7A LEMD2 TMEM259 LRP5 GRAMD1A SMG5 SAMD1 ARHGEF11 UBALD2 PRR14 RERE ZNF646 CNOT12 ULK1 PITPNM1 FIZ1 ATG9A TSNARE1
EP400 TECPR1 NPLOC4 MBD6 MED16 TAF6 FBXL19 REPIN1 RBM15B DMWD MAN2B1 TEPSIN ZNF784 E4F1 SLC26A11 MTA1 RHBDF2 FBXO46 BAHCC1 MGAT1 KRABD3 PRR12 UNKL EFNA2 TRIM28
NCOR2 ZMIZ2 RPS6KA4 USP19 CAMSAP3 ZC3H3 RTEL1-TNFRSF6B PIEZO1 HDAC5 DAB2IP SART1 TUBGCP6 RP11-192H23.4 PRKD2 POM121C ABHD16B SH2B1 ENTREP3 CEP170B CDC42BPB ARHGAP33 SLC4A2 DGCR2 AMDHD2 GGA1

Transcription factor: CIC (capicua transcriptional repressor)
